protein K48-linked ubiquitination
Bos taurus, Gene Ontology annotations

A protein ubiquitination process in which a polymer of ubiquitin, formed by linkages between lysine residues at position 48 of the ubiquitin monomers, is added to a protein. K48-linked ubiquitination targets the substrate protein for degradation.

Identifier: GO:0070936
Synonyms: protein K48-linked polyubiquitination
Parent terms: is a protein polyubiquitination
Aspect: biological process
Evidence codes: IBA biological aspect of ancestor; IEA electronic annotation; ISS sequence or structural similarity

Genes annotated directly (9):
- ANAPC13 (anaphase promoting complex subunit 13): involved in, ISS; IEA
- CDC26 (cell division cycle 26): involved in, IEA; ISS
- FBXO38 (F-box protein 38): involved in, IBA; IEA
- UBE2E1 (ubiquitin conjugating enzyme E2 E1): involved in, IBA
- RNF34 (ring finger protein 34): involved in, IEA; ISS
- UBE2D2 (ubiquitin conjugating enzyme E2 D2): involved in, ISS; IBA; IEA
- RNF146 (ring finger protein 146): involved in, ISS; IEA
- ZNRF1 (zinc and ring finger 1): involved in, ISS; IBA; IEA
- UBE2H (ubiquitin conjugating enzyme E2 H): involved in, ISS; IEA

Genes annotated directly: involved in, IEA (38):
AMFR, ANAPC1, ANAPC2, ANAPC4, ANAPC5, ANAPC7, ARIH2, BTRC, CDC16, CUL1, CUL3, DTX3L, DTX4, FBXO45, FBXO9, ITCH, KBTBD6, KCMF1, LOC112446327, MARCHF5, MARCHF6, MID2, NEDD4L, RBX1, RNF152,
SKP2, SYVN1, TNFAIP3, TOPORS, TRIM32, TRIM55, TRIM6, TRIM65, UBE2A, UBE2D4, UBE3A, UBE3C, UBR4

Genes annotated directly: involved in, ISS (16):
RNF146A, UBE2B, SPSB3, CDC27, ANAPC15, UBE2T, UBE2K, KLHL3, CDC23, UBE2C, ANAPC11, ANAPC10, HACE1, ANAPC16, UBE2G2, RNF126

Genes annotated directly: involved in, ISS; IBA (5):
- RNF8 (ring finger protein 8)
- UBE2D1 (ubiquitin conjugating enzyme E2 D1)
- UBE2D3 (ubiquitin conjugating enzyme E2 D3)
- UBE2E3 (ubiquitin conjugating enzyme E2 E3)
- UBE2Q2 (ubiquitin conjugating enzyme E2 Q2)
